# HP_PSORIASIFORM_DERMATITIS

Organism: Homo sapiens
Source: MSigDB 2026.2.Hs, Human Phenotype Ontology

Psoriasiform dermatitis. A skin abnormality characterized by redness and irritation, with thick, red skin that displays flaky, silver-white patches (scales). [https://orcid.org/0000-0002-0736-9199]

Members (37):
ADAM17, AP1S3, BCL11B, CACNA1G, CARD14, CTLA4, DHRS3, DSG1, FLI1, FOXP3, GATA3, GJB2, GJB6, HLA-B, HLA-C, HLA-DQB1, HLA-DRB1, HR, IGHG2, IGKC, IL2RA, IL36RN, IRF2BP2, KNSTRN, LIG4,
MBTPS1, MSMO1, NFKB2, PI4KA, PIGA, PIK3CD, PTBP1, SLC29A3, SPINK5, STAT5B, TP63, TTC7A

Exact source: HP:0003765
